chronic kidney disease
Homo sapiens, Rat Genome Database disease ontology annotations

A kidney failure that is characterized by the gradual loss of kidney function, present for a minimum of 3 months. CKD is classified based on cause, glomerular filtration rate (GFR) category (G2-G5), and albuminuria category (A1-A3).

Identifier: DOID:784
Synonyms: chronic kidney diseases; chronic kidney insufficiencies; chronic kidney insufficiency; chronic renal disease; chronic renal diseases; chronic renal failure
Parent terms: is a kidney failure
Child terms with annotated genes: end stage renal disease (190)
Evidence codes: EXP inferred from experiment; IAGP association of genotype and phenotype; IDA direct assay; IEP expression pattern; ISO sequence orthology; ISS sequence or structural similarity

Genes annotated directly (136):
- ACTN4 (actinin alpha 4): IAGP from ClinVar PMID:25741868
- AGER (advanced glycosylation end-product specific receptor): IDA PMID:21432860; IEP PMID:21822023 | disease progression, IAGP PMID:23593165 | severity, IAGP PMID:20185929 | susceptibility, IAGP PMID:20353610
- AGTR1 (angiotensin II receptor type 1): ISO PMID:12089373 | disease progression, IAGP PMID:12832734
- AGTR2 (angiotensin II receptor type 2): ISO PMID:12089373
- AHR (aryl hydrocarbon receptor): ISO PMID:31746392
- AKAP12 (A-kinase anchoring protein 12): susceptibility, IAGP PMID:19724895
- ALG8 (ALG8 alpha-1,3-glucosyltransferase): IAGP from ClinVar PMID:25741868
- ANLN (anillin, actin binding protein): IAGP from ClinVar PMID:25741868
- AOC3 (amine oxidase copper containing 3): EXP from CTD PMID:23154672
- APOA1 (apolipoprotein A1): IAGP from ClinVar PMID:25741868
- APOA4 (apolipoprotein A4): disease progression, IEP PMID:21569504
- APOC3 (apolipoprotein C3): IDA PMID:21297177; IEP PMID:21829457
- AZGP1 (alpha-2-glycoprotein 1, zinc-binding): IEP PMID:23423258; ISO PMID:23423258
- B2M (beta-2-microglobulin): EXP from CTD PMID:37921072
- BBS2 (Bardet-Biedl syndrome 2): IAGP from ClinVar PMID:11285252
- BICC1 (BicC family RNA binding protein 1): IAGP from ClinVar PMID:25741868
- CAMK2D (calcium/calmodulin dependent protein kinase II delta): IAGP from ClinVar PMID:25741868
- CBR1 (carbonyl reductase 1): ISO PMID:25332430
- CENPF (centromere protein F): IAGP from ClinVar PMID:25741868
- CFHR1 (complement factor H related 1): IAGP from ClinVar PMID:25741868
- CFHR5 (complement factor H related 5): IAGP from ClinVar PMID:17000000
- CFI (complement factor I): IAGP from ClinVar PMID:24036952
- CLU (clusterin): ISO PMID:24325231
- COL4A1 (collagen type IV alpha 1 chain): IAGP from ClinVar; IAGP from ClinVar PMID:25741868
- COL4A3 (collagen type IV alpha 3 chain): IAGP from ClinVar PMID:25741868
- COL4A4 (collagen type IV alpha 4 chain): IAGP from ClinVar PMID:21196518; IAGP from ClinVar PMID:25741868
- COL4A5 (collagen type IV alpha 5 chain): IAGP from ClinVar PMID:11223851; IAGP from ClinVar PMID:17576681; IAGP from ClinVar PMID:25741868
- COL6A3 (collagen type VI alpha 3 chain): IAGP PMID:30226566
- CPB2 (carboxypeptidase B2): IAGP PMID:19056482
- CST3 (cystatin C): EXP from CTD PMID:32450046
- CUBN (cubilin): IAGP from ClinVar; IAGP from ClinVar PMID:15024727
- CYP1B1 (cytochrome P450 family 1 subfamily B member 1): ISO PMID:31746392
- DGAT1 (diacylglycerol O-acyltransferase 1): ISO PMID:23045433
- DGAT2 (diacylglycerol O-acyltransferase 2): ISO PMID:23045433
- DGKE (diacylglycerol kinase epsilon): IAGP from ClinVar PMID:23274426; IAGP from ClinVar PMID:25741868
- DNM1L (dynamin 1L): treatment, ISO PMID:27801955
- DSTYK (dual serine/threonine and tyrosine protein kinase): IAGP from ClinVar PMID:25741868
- EHHADH (enoyl-CoA hydratase and 3-hydroxyacyl CoA dehydrogenase): IAGP from ClinVar PMID:25741868
- ERCC6 (ERCC excision repair 6, chromatin remodeling factor): IAGP from ClinVar PMID:25741868
- ERMP1 (endoplasmic reticulum metallopeptidase 1): ISS from MouseDO
- ETFB (electron transfer flavoprotein subunit beta): IAGP from ClinVar PMID:24215330
- FAM111B (FAM111 trypsin like peptidase B): IAGP from ClinVar PMID:25741868
- FAN1 (FANCD2 and FANCI associated nuclease 1): IAGP from ClinVar PMID:25741868
- FGA (fibrinogen alpha chain): IAGP from ClinVar PMID:25741868
- FGF21 (fibroblast growth factor 21): IEP PMID:22494291
- FGF23 (fibroblast growth factor 23): ISO PMID:20016468
- FIS1 (fission, mitochondrial 1): treatment, ISO PMID:27801955
- FN1 (fibronectin 1): IAGP from ClinVar PMID:25741868
- FREM1 (FRAS1 related extracellular matrix 1): IAGP from ClinVar PMID:25741868
- GANAB (glucosidase II alpha subunit): IAGP from ClinVar PMID:25741868
- GJA1 (gap junction protein alpha 1): EXP from CTD PMID:32045570
- GP1BA (glycoprotein Ib platelet subunit alpha): exacerbates, IEP PMID:11314805
- GPX1 (glutathione peroxidase 1): IAGP PMID:31924810 | treatment, IDA PMID:15954914
- GRP (gastrin releasing peptide): ISO PMID:32192106
- HAVCR1 (hepatitis A virus cellular receptor 1): ISO PMID:22269876
- HMGCR (3-hydroxy-3-methylglutaryl-CoA reductase): ISO PMID:12841361
- HNF1B (HNF1 homeobox B): IAGP from ClinVar PMID:25741868
- HOXA11 (homeobox A11): IAGP from ClinVar PMID:35253374
- HP (haptoglobin): ISO PMID:18569920
- IFIH1 (interferon induced with helicase C domain 1): IAGP from ClinVar PMID:25741868
- IKZF1 (IKAROS family zinc finger 1): IAGP from ClinVar PMID:21548011
- IL19 (interleukin 19): EXP from CTD PMID:24714768
- IL1B (interleukin 1 beta): IAGP PMID:22795294; IDA PMID:22613545; IEP PMID:22398717; 2 more
- IL1RN (interleukin 1 receptor antagonist): IEP PMID:23024164 | susceptibility, IAGP PMID:22795294
- INF2 (inverted formin 2): IAGP from ClinVar PMID:25741868
- INSR (insulin receptor): ISO PMID:22942179
- KL (klotho): ISO PMID:11967236; ISO PMID:21115613 | disease progression, IEP PMID:21115613 | treatment, ISO PMID:11967236
- KLK1 (kallikrein 1): susceptibility, IAGP PMID:15086490
- KMT2A (lysine methyltransferase 2A): IAGP from ClinVar PMID:22795537
- LAMB2 (laminin subunit beta 2): IAGP from ClinVar PMID:25741868
- LCN2 (lipocalin 2): EXP from CTD PMID:24714768 | disease progression, ISO PMID:20921623
- LEPR (leptin receptor): ISO PMID:27465994; ISO PMID:32390513
- LPIN1 (lipin 1): IAGP from ClinVar PMID:25741868
- MAP3K7 (mitogen-activated protein kinase kinase kinase 7): ISO PMID:32581266
- MAS1 (MAS1 proto-oncogene, G protein-coupled receptor): treatment, ISO PMID:24614509
- MEFV (MEFV innate immunity regulator, pyrin): IAGP from ClinVar PMID:10090880
- MFN1 (mitofusin 1): treatment, ISO PMID:27801955
- MKS1 (MKS transition zone complex subunit 1): IAGP from ClinVar PMID:24886560
- MT2A (metallothionein 2A): EXP from CTD PMID:27122239
- MTHFR (methylenetetrahydrofolate reductase): susceptibility, IAGP PMID:23595572
- MYBPC3 (myosin binding protein C3): IAGP from ClinVar PMID:11499718
- MYO1E (myosin IE): IAGP from ClinVar PMID:28492532
- NEK8 (NIMA related kinase 8): IAGP from ClinVar PMID:25741868
- NFE2L2 (NFE2 like bZIP transcription factor 2): treatment, ISO PMID:23174956
- NGF (nerve growth factor): EXP from CTD PMID:24244623
- NOS3 (nitric oxide synthase 3): susceptibility, ISO PMID:29018182 | treatment, ISO PMID:29247650
- NPHP1 (nephrocystin 1): IAGP from ClinVar PMID:16199547
- NPHS1 (NPHS1 adhesion molecule, nephrin): severity, IEP PMID:30133147 | treatment, IEP PMID:33298161
- NPPA (natriuretic peptide A): disease progression, IEP PMID:19052536
- NPPB (natriuretic peptide B): disease progression, IEP PMID:23725445
- NQO1 (NAD(P)H quinone dehydrogenase 1): treatment, ISO PMID:22227174
- NR4A1 (nuclear receptor subfamily 4 group A member 1): disease progression, ISO PMID:24722447
- OFD1 (OFD1 centriole and centriolar satellite protein): IAGP from ClinVar PMID:16783569
- OPA1 (OPA1 mitochondrial dynamin like GTPase): treatment, ISO PMID:27801955
- PAX2 (paired box 2): treatment, IEP PMID:33298161
- PCSK2 (proprotein convertase subtilisin/kexin type 2): ISO PMID:18039782
- PKD1 (polycystin 1, transient receptor potential channel interacting): IAGP from ClinVar PMID:17574468; IAGP from ClinVar PMID:23431072; IAGP from ClinVar PMID:25741868
- PKHD1 (PKHD1 ciliary IPT domain containing fibrocystin/polyductin): IAGP from ClinVar PMID:19940839
- POSTN (periostin): IEP PMID:22167593; IEP PMID:22403621
- PPARGC1A (PPARG coactivator 1 alpha): ISO PMID:22648295
- PRKCSH (PRKCSH beta subunit of glucosidase II): IAGP from ClinVar PMID:25741868
- PTGER2 (prostaglandin E receptor 2): treatment, ISO PMID:16871242
- PTGER4 (prostaglandin E receptor 4): treatment, ISO PMID:16871242
- PTH (parathyroid hormone): ISO PMID:21826734; ISO PMID:22517117 | severity, IEP PMID:23528898 | treatment, IDA PMID:23467111; ISO PMID:23345625
- RBP4 (retinol binding protein 4): onset, IEP PMID:21817822
- REN (renin): IAGP from ClinVar; IAGP from ClinVar PMID:25741868
- RETN (resistin): EXP from CTD PMID:22421264
- RNLS (renalase, FAD dependent amine oxidase): ISO PMID:18299506
- RTN3 (reticulon 3): ISS from MouseDO
- SALL1 (spalt like transcription factor 1): treatment, IEP PMID:33298161
- SERPINA3 (serpin family A member 3): EXP from CTD PMID:35635602
- SHH (sonic hedgehog signaling molecule): ISO PMID:24744439
- SIX2 (SIX homeobox 2): treatment, IEP PMID:33298161
- SLC19A1 (solute carrier family 19 member 1): ISO PMID:21149507
- SLC19A2 (solute carrier family 19 member 2): ISO PMID:21149507
- SLC19A3 (solute carrier family 19 member 3): ISO PMID:21149507
- SLC34A1 (solute carrier family 34 member 1): IAGP PMID:20383146; ISO PMID:21826734
- SLC34A3 (solute carrier family 34 member 3): IAGP from ClinVar PMID:24176905
- SLC46A1 (solute carrier family 46 member 1): ISO PMID:21149507
- SLC9A3 (solute carrier family 9 member A3): treatment, ISO PMID:24622516
- SYNPO (synaptopodin): treatment, IEP PMID:33298161
- TERT (telomerase reverse transcriptase): treatment, ISO PMID:23013219
- TFCP2L1 (transcription factor CP2 like 1): IAGP from ClinVar PMID:33097957
- TLR9 (toll like receptor 9): susceptibility, IAGP PMID:21908957
- TMEM67 (transmembrane protein 67): IAGP from ClinVar PMID:20232449; IAGP from ClinVar PMID:25741868
- TOGARAM1 (TOG array regulator of axonemal microtubules 1): IAGP from ClinVar PMID:32453716
- TTC21B (tetratricopeptide repeat domain 21B): IAGP from ClinVar PMID:21258341
- UMOD (uromodulin): IAGP from ClinVar; IAGP from ClinVar PMID:12414825; IAGP from ClinVar PMID:21868615; 2 more
- USH2A (usherin): IAGP from ClinVar PMID:23804846
- USP9X (ubiquitin specific peptidase 9 X-linked): IAGP from ClinVar PMID:25741868
- VCAM1 (vascular cell adhesion molecule 1): IEP PMID:21111939; ISO PMID:20820841
- VWF (von Willebrand factor): IEP PMID:19110358
- WDR19 (WD repeat domain 19): IAGP from ClinVar PMID:23683095
- WDR73 (WD repeat domain 73): IAGP from ClinVar PMID:25741868
- WT1 (WT1 transcription factor): IAGP from ClinVar PMID:17061122; IAGP from ClinVar PMID:25741868 | treatment, IEP PMID:33298161
- XDH (xanthine dehydrogenase): IAGP PMID:18712049 | treatment, ISO PMID:22622455

Genes annotated directly: IAGP from ClinVar (6):
- CD46 (CD46 molecule)
- CLCN5 (Cl-/H+ antiporter 5)
- EIF2S3 (eukaryotic translation initiation factor 2 subunit gamma)
- FOXD2 (forkhead box D2)
- PCNT (pericentrin)
- SLC13A5 (solute carrier family 13 member 5)

Shown not to apply (1):
MYH9

Further genes annotated to more specific terms (154):
SLC9A5 APOE EPHX2 SCAF1 NCF1 BECN1 BGLAP ARG2 PLAUR CYP2C19 MPO GATM PPARA CTLA4 LRP2 KEAP1 SOAT2 CCR5 COQ8B ADRB2 ACE CFB ABCC3 ACAT1 PLAU
EDN1 GSR CYBA SCAP BNIP3 ABCB1 CHGA ZMIZ1 BCL2 CRB2 IQCB1 FABP2 FABP1 ENPP1 CXCR2 CAT ABCC2 CYBB PTGS2 CCR1 NOX4 AGT COL3A1 APOC2 HAMP
GATA3 FASN IL6 CCL3 LIPC CD2AP ITGB3 NHERF1 NFKB1 INSIG2 ALB MBL2 ABCA1 MSR1 CYP2C18 DRD1 POC1A CRP BDKRB1 TGFB1 MLXIPL PTGS1 MSC GHRL CYP1A1
MYH9 EPOR SERPINE1 TLR4 CYP3A4 ADIPOR1 LCAT MTOR TBX21 CCL2 GSTT1 IL1A GUCA2B CXCR1 CTNS TNFRSF1B CYP2C9 CD40LG PGF NAT2 ITGA8 GLO1 CSF1 OLR1 TNF
CYP2B6 NPPC F2 HBEGF HMOX1 GTPBP4 INVS TLR2 PPARG C6 TNFRSF11B SREBF2 EPO MMP10 DDC LPL GSTM1 MMP2 SREBF1 NOS1 SCARB1 PLA2G7 OCRL ADIPOR2 MMP1
FCGR2B ADIPOQ MMP3 TNFRSF1A CD68 UCP2 MT-TL1 CYP2C8 CASR GLIS2 IL20 CCL5 CD40 ABCG1 ICAM1 GCKR NR3C1 LMX1B F5 LEP THBD IGF1 DRD2 SLC22A2 RELA
CPT1A COL1A1 IRS1 FGB
